oxolinic acid
Homo sapiens, DSigDB

Evidence: ChEMBL activity

Targets (1):
- CBX1 (chromobox 1): Potency 6.7 nM
